achondrogenesis type IA
Xenopus laevis, Alliance of Genome Resources disease annotations

An achondrogenesis that results in abnormal ossification of the located in vertebral column or located in spine.

Identifier: DOID:0080054
Synonyms: ACG1A; achondrogenesis, Houston-Harris type; achondrogenesis type 1A; Houston-Harris achondrogenesis
Parent terms: is a autosomal recessive disease; is a spinal disease; is a achondrogenesis; is a achondroplasia
Evidence codes: IEA electronic annotation

Associated genes (1):
- trip11.L (thyroid hormone receptor interactor 11 L homeolog): implicated via orthology, IEA based on TRIP11 (Hsa)
